Relations of Homo sapiens RTF2 in MSigDB transcription factor motif sets, through Pathway Commons

RTF2 has its expression controlled by ELK1; LEF1.